# HSD17B7

Organism: Homo sapiens
Source: miEAA, NPInter mature

microRNAs (20):
hsa-miR-106a-3p, hsa-miR-106b-3p, hsa-miR-186-3p, hsa-miR-20b-3p, hsa-miR-302a-3p, hsa-miR-302b-3p, hsa-miR-302d-3p, hsa-miR-302e, hsa-miR-372-3p, hsa-miR-373-3p, hsa-miR-519d-3p, hsa-miR-520a-5p, hsa-miR-520b-3p, hsa-miR-520c-3p, hsa-miR-520d-5p, hsa-miR-520e-3p, hsa-miR-520f-3p, hsa-miR-526b-3p, hsa-miR-9-5p, hsa-miR-93-3p
